Gene set: regulation of lamellipodium organization
Species: Homo sapiens
Database: Harmonizome dataset GO Biological Process Annotations 2015
Description: Any process that modulates the frequency, rate or extent of lamellipodium organization. (Gene Ontology, GO_1902743)
Link: http://amigo.geneontology.org/amigo/term/GO:1902743
Set type: biological process

Genes (29):
- ACTR3 (actin related protein 3)
- AQP1 (aquaporin 1 (Colton blood group))
- ARHGEF7 (Rho guanine nucleotide exchange factor 7)
- ARPC2 (actin related protein 2/3 complex subunit 2)
- BIN3 (bridging integrator 3)
- BRK1 (BRICK1 subunit of SCAR/WAVE actin nucleating complex)
- CAPZB (capping actin protein of muscle Z-line subunit beta)
- CARMIL1 (capping protein regulator and myosin 1 linker 1)
- CLRN1 (clarin 1)
- CORO1B (coronin 1B)
- DMTN (dematin actin binding protein)
- EPHA2 (EPH receptor A2)
- FER (FER tyrosine kinase)
- HRG (histidine rich glycoprotein)
- KANK1 (KN motif and ankyrin repeat domains 1)
- MTOR (mechanistic target of rapamycin kinase)
- NCKAP1 (NCK associated protein 1)
- PLXNB3 (plexin B3)
- RAC1 (Rac family small GTPase 1)
- RAC2 (Rac family small GTPase 2)
- RREB1 (ras responsive element binding protein 1)
- SLIT2 (slit guidance ligand 2)
- SSH1 (slingshot protein phosphatase 1)
- SSH2 (slingshot protein phosphatase 2)
- SSH3 (slingshot protein phosphatase 3)
- TWF2 (twinfilin actin binding protein 2)
- VIL1 (villin 1)
- WASF2 (WASP family member 2)
- WNT1 (Wnt family member 1)
